# tooth 5V

Organism: Danio rerio
Source: Alliance of Genome Resources curated wild-type expression
Aspect: zebrafish anatomy

Ceratobranchial 5 tooth which is the posteriormost tooth in the ventral tooth row.

Genes expressed here (10):
- sp7 (Sp7 transcription factor): (Larval:Protruding-mouth, RNA in situ) PMID:22253766; (Larval:Day 4, RNA in situ) PMID:22253766
- cyp26b1 (cytochrome P450 family 26 subfamily B member 1): (Larval:Day 4, RNA in situ) PMID:25652838
- dlx3b (distal-less homeobox 3b): (Larval:Protruding-mouth, RNA in situ) PMID:16509892; (Larval:Day 4, RNA in situ) PMID:16509892
- eve1 (even-skipped-like1): (Larval:Protruding-mouth, RNA in situ) PMID:15254906; (Larval:Days 7-13, RNA in situ) PMID:15254906
- dlx4b (distal-less homeobox 4b): (Larval:Day 4, RNA in situ) PMID:16509892
- scpp5 (secretory calcium-binding phosphoprotein 5): (Larval:Day 4, RNA in situ) PMID:34690799
- dlx2b (distal-less homeobox 2b): (Larval:Protruding-mouth, RNA in situ) PMID:17626277; (Larval:Day 4, RNA in situ) PMID:22253766; 2 more
- gja1b (gap junction protein alpha 1b): (Larval:Day 4, RNA in situ) PMID:22253766; (Larval:Day 4, RNA in situ) PMID:17626277
- dkk1b (dickkopf WNT signaling pathway inhibitor 1b): (Larval:Protruding-mouth, RNA in situ) PMID:25339911
- dlx5a (distal-less homeobox 5a): (Larval:Day 4, RNA in situ) PMID:16509892; (Larval:Protruding-mouth, RNA in situ) PMID:16509892

Identifier: ZFA:0001142
Parent terms: is a ceratobranchial 5 primary tooth; part of ventral tooth row
